# cellular response to estrogen stimulus

Organism: Homo sapiens
Source: Harmonizome dataset GO Biological Process Annotations 2025
Set type: biological process
Association: gene-biological process associations from curated gene annotations
Measurement: association by literature curation

Any process that results in a change in state or activity of a cell (in terms of movement, secretion, enzyme production, gene expression, etc.) as a result of stimulus by an estrogen, C18 steroid hormones that can stimulate the development of female sexual characteristics. (Gene Ontology, GO_0071391)

Genes (15):
WBP2, SERPINB9, ESR1, CLDN18, NCOA4, BCAS3, SFR1, ARID5A, OCSTAMP, AREG, CRHBP, SFRP1, PELP1, TRIM24, RARA

Link: http://amigo.geneontology.org/amigo/term/GO:0071391
